Organism: Homo sapiens
Source: miEAA, NPInter mature

microRNAs (4):
hsa-miR-125b-5p, hsa-miR-137-3p, hsa-miR-193b-3p, hsa-miR-23b-3p

microRNA set: ILVBL
